Pathway: Alvimopan Action Pathway
Species: Mus musculus
Database: SMPDB, Enrichment Map gene sets
Identifier: SMP0000685
Note: members projected from human orthologs

Genes (25):
- Adra1a (adrenergic receptor, alpha 1a)
- Grin2a (glutamate receptor, ionotropic, NMDA2A (epsilon 1))
- Chrna4 (cholinergic receptor, nicotinic, alpha polypeptide 4)
- Slc6a2 (solute carrier family 6 (neurotransmitter transporter, noradrenalin), member 2)
- Atp1b1 (ATPase, Na+/K+ transporting, beta 1 polypeptide)
- Atp1b3 (ATPase, Na+/K+ transporting, beta 3 polypeptide)
- Atp1a3 (ATPase, Na+/K+ transporting, alpha 3 polypeptide)
- Htr1a (5-hydroxytryptamine (serotonin) receptor 1A)
- Atp1a2 (ATPase, Na+/K+ transporting, alpha 2 polypeptide)
- Chrnb2 (cholinergic receptor nicotinic beta 2 subunit)
- Oprm1 (opioid receptor, mu 1)
- Atp1b2 (ATPase, Na+/K+ transporting, beta 2 polypeptide)
- Atp1a1 (ATPase, Na+/K+ transporting, alpha 1 polypeptide)
- Scn10a (sodium channel, voltage-gated, type X, alpha)
- Kcnd2 (potassium voltage-gated channel, Shal-related family, member 2)
- Pomc (pro-opiomelanocortin-alpha)
- Scn1b (sodium channel, voltage-gated, type I, beta)
- Grin1 (glutamate receptor, ionotropic, NMDA1 (zeta 1))
- Cacna2d2 (calcium channel, voltage-dependent, alpha 2/delta subunit 2)
- Drd1 (dopamine receptor D1)
- Pcsk2 (proprotein convertase subtilisin/kexin type 2)
- Slc6a3 (solute carrier family 6 (neurotransmitter transporter, dopamine), member 3)
- Slc6a4 (solute carrier family 6 (neurotransmitter transporter, serotonin), member 4)
- Cacna1a (calcium channel, voltage-dependent, P/Q type, alpha 1A subunit)
- Cacnb1 (calcium channel, voltage-dependent, beta 1 subunit)
